Organism: Homo sapiens
Source: Enrichr library Enrichr Users Contributed Lists 2020
Set type: gene lists contributed by users
Resource: https://maayanlab.cloud/Enrichr

Genes (1277):
A2M, AACS, ABCC5, ABCC8, ABCG1, ABHD15, ABHD3, ABHD5, ABO, ABTB2, ACAA2, ACACA, ACACB, ACAD11, ACADL, ACADM, ACCS, ACE, ACER2, ACHE, ACKR3, ACOT1, ACOT13, ACOT2, ACOX1,
ACP5, ACSF2, ACSL1, ACSM1, ACVR1B, ACVR1C, ADAM18, ADAMDEC1, ADAMTS1, ADAMTS19, ADAMTS4, ADAMTS5, ADAMTSL4, ADARB1, ADCY5, ADCY7, ADHFE1, ADIG, ADIPOQ, ADIPOR2, ADORA1, ADRB3, ADTRP, AGAP1, AGBL3,
AGK, AGMO, AGPAT2, AGPAT3, AGPAT5, AGPS, AGT, AHCYL2, AIFM2, AIRE, AIRN, AK2, AK4, AK4P3, AKAP13, AKAP3, AKAP5, AKAP7, AKT1, ALAS1, ALCAM, ALDH1L1, ALDH1L2, ALDH6A1, ALDOC,
ALG9, ALPL, AMZ1, ANGPT4, ANGPTL1, ANGPTL4, ANGPTL6, ANK2, ANKEF1, ANKRD24, ANKRD44, ANKRD63, ANXA8, ANXA8L1, AOC3, AP1M1, APCDD1, APLN, APLP2, APMAP, APOA1, APOC1, APOC3, APOC4, APOH,
APOL6, APPL2, AQP11, AQP7, AQP7B, AQP7P3, ARHGAP32, ARHGEF15, ARHGEF28, ARHGEF33, ARHGEF6, ARID5A, ARID5B, ARL4A, ARL5B, ASB1, ASIC2, ASPA, ASPG, ATF3, ATF6, ATG7, ATL2, ATP1A2, ATP6V1E1,
ATP8B1, AUH, AUTS2, B3GALT2, B3GALT4, B3GAT1, B3GNT2, BAALC, BBIP1, BCAR3, BCAS1, BCAT2, BCKDHA, BCKDHB, BCL2, BCL2L13, BCL6, BCL7A, BDKRB2, BEX1, BEX2, BHLHE40, BICD1, BID, BIRC8,
BMF, BMP4, BNC2, BOK, BPIFB2, BSCL2, BSG, BST1, BTBD3, BTG2, BTNL2, C1QL3, C1QTNF3, C2CD2, C4A, C4B, C4B_2, C5AR1, CACNA2D3, CACNA2D4, CACNB4, CALCA, CALCRL, CALY, CAMK2A,
CAMK2D, CAMTA1, CASQ1, CASZ1, CAV2, CBFA2T3, CBLB, CBR1, CBR3, CCDC160, CCDC163, CCDC69, CCDC71L, CCDC80, CCL18, CCL3, CCL3L1, CCL3L3, CCL8, CCM2L, CCNL1, CCNY, CD109, CD14, CD19,
CD36, CD68, CDADC1, CDC42EP1, CDC42EP3, CDH15, CDK13, CDK18, CDK5R1, CDKN1C, CDKN2C, CDO1, CDPF1, CDR2, CDX4, CEBPA, CELF2, CELSR3, CERS4, CFAP184, CFD, CHAD, CHCHD10, CHD1, CHD7,
CHDH, CHKA, CHN1, CHPT1, CHRD, CHRDL1, CHRDL2, CHRM3, CHST15, CIB2, CIDEC, CIPC, CISD1, CISH, CIT, CLCNKA, CLCNKB, CLEC18A, CLEC18B, CLEC18C, CLEC1B, CLEC3B, CLIC5, CLMN, CLN8,
CLNK, CLSTN3, CLYBL, CMYA5, CNKSR3, CNOT10, CNST, COL11A1, COL20A1, COL4A1, COL4A2, COQ9, CORO6, COX7A1, CP, CPD, CPE, CPEB4, CPOX, CPT2, CRADD, CRAT, CRB1, CRB3, CRBN,
CREBL2, CRIPTO, CRIPTO3, CRKL, CRYBB2, CRYBB3, CSF1R, CSF3, CSRNP1, CTDSP2, CTHRC1, CTSB, CTSC, CTTNBP2NL, CUX2, CXCL9, CYB561, CYP26B1, CYP27A1, CYP2R1, CYP4B1, CYP7B1, CYSTM1, CYTH3, CYYR1,
D2HGDH, DAB2, DBI, DBP, DBT, DBX1, DCAF17, DCAF4, DCAF4L1, DCAF4L2, DCBLD1, DCXR, DDHD1, DDO, DDT, DDTL, DDX28, DDX39B, DDX5, DEFB1, DEPDC5, DEPDC7, DEPTOR, DERL1, DGAT1,
DGAT2, DGKD, DGKK, DHDH, DHH, DHX32, DLC1, DLL4, DMD, DMKN, DMRTC2, DNAH9, DNAJB13, DNAJB4, DNAJB9, DNAJC22, DOCK10, DOCK5, DOT1L, DPYD, DRAM1, DRC8, DRD1, DUS2, DUSP12,
DUSP16, DUSP22, DUSP4, DUSP8, DYNLRB2, DZIP1L, EBF2, EBF3, EBNA1BP2, ECHDC1, ECHDC2, ECHS1, ECI1, EDIL3, EDNRA, EEA1, EFCAB3, EGLN3, EGR2, EHD3, EHHADH, EIF1AX, EIF1AY, EIF2A, EIF4H,
ELANE, ELF4, ELL2, ENC1, ENDOG, ENOX1, ENPP2, ENTPD2, EPAS1, EPDR1, EPHX2, EPPK1, EPS8, ERCC6L, EREG, ERN1, ESRP2, ETFA, ETS2, ETV3, EVL, EXOC6, EZR, F10, F11R,
FAAH, FABP2, FABP4, FADS3, FADS6, FAH, FAM13A, FAM170A, FAM178B, FAM78A, FAR1, FAR2, FASN, FBP1, FBXO30, FBXO31, FCGR2A, FCGR2B, FCGR2C, FDX1, FEM1B, FEN1, FEV, FFAR2, FFAR4,
FGA, FGF1, FGF21, FGL2, FHL1, FITM2, FKBP5, FMO1, FMO2, FMO5, FOSL2, FOXC1, FOXD2, FOXF2, FOXJ2, FOXO1, FOXO4, FOXP2, FRAT2, FSD2, FSTL3, FUOM, FXYD4, FZD4, FZD5,
FZD8, G0S2, GABRD, GADD45G, GADL1, GALNT15, GALNT16, GALR2, GAPDHS, GAS6, GATA1, GBGT1, GCC1, GCNT2, GDA, GDE1, GDF15, GDF3, GFPT2, GFRA2, GGT5, GGT6, GHR, GID4, GINM1,
GJA1, GJB5, GLI1, GLUD1, GLUD2, GLUL, GM2A, GML, GNAO1, GNPAT, GOLPH3, GOPC, GOT1L1, GPAM, GPC4, GPCPD1, GPD1, GPR146, GPR26, GPR65, GPR87, GPRC5C, GPRIN2, GPT2, GPX3,
GRAMD1B, GRHL1, GSE1, GSN, GSTA1, GSTA2, GSTA3, GSTA5, GSTT2, GSTT2B, GSTZ1, GTSF1, GTSF1L, GYS2, H6PD, HACL1, HADHB, HAGH, HAVCR2, HBS1L, HCST, HDGFL1, HEATR1, HECA, HEPH,
HEPHL1, HERC1, HEXIM2, HEY2, HFE, HIBADH, HIBCH, HIC2, HIF3A, HILPDA, HINT3, HIPK2, HIVEP3, HLX, HMGCS1, HMX1, HOPX, HOXA11, HOXA2, HOXA3, HOXA4, HOXA5, HOXB5, HOXB6, HP,
HPCA, HPD, HPR, HPX, HR, HRCT1, HS6ST2, HSD11B1, HSD17B14, HSD17B2, HSD3B7, HSDL2, HSPA4L, HSPB7, HTRA3, HYAL3, IER5, IFNGR1, IGF2BP1, IL12A, IL12RB2, IL13RA1, IL17RA, IL17RE, IL25,
IL2RA, IL33, IL7, IMPDH1, INCA1, ING5, INSIG1, INSR, INTS1, IPO13, IRAK4, IRF4, IRS1, IRS2, ISG20, ISM1, ISYNA1, ITGAE, ITIH5, ITK, ITPKC, ITPR1, ITPR2, IVNS1ABP, IZUMO2,
JAG1, JARID2, JAZF1, JUN, KANK1, KANK3, KAT6B, KBTBD11, KBTBD13, KCNA1, KCNA6, KCNAB2, KCNE3, KCNE4, KCNH3, KCNJ3, KCNK3, KCNK7, KCNMA1, KCNN4, KCNQ1OT1, KCNV2, KCTD6, KDM7A, KIF27,
KLB, KLF15, KLF6, KLF9, KLHL29, KRT13, KRT2, KRT23, KRT36, KRT80, KRTAP8-1, LAMA5, LAMB3, LAMC2, LARP4, LBP, LCN2, LDLRAP1, LGALS12, LIFR, LIMK1, LIN28A, LIPE, LMAN1L, LMCD1,
LONP2, LONRF3, LOX, LPGAT1, LPIN1, LRBA, LRFN5, LRG1, LRRC20, LRRC24, LRRC39, LRRC9, LRRFIP1, LRRTM1, LRTM2, LRTOMT, LTC4S, LUM, LYPLAL1, LYST, LYZL6, MACROD1, MALT1, MAMDC2, MAMSTR,
MAN2B2, MAP3K2, MAP3K5, MAP3K6, MAP3K8, MAP4, MAP7D2, MAPK6, MAPK8IP2, MB, MBD1, MBD2, MBL2, MBNL3, MC2R, MCF2, MCL1, MERTK, MET, MFSD12, MFSD2B, MGLL, MGP, MGST3, MID2,
MITF, MKNK2, MLANA, MLF1, MLLT3, MLPH, MLXIPL, MMD2, MMGT1, MMP11, MOB3B, MOBP, MOGAT1, MORN1, MOSPD1, MOSPD2, MOXD1, MPC1, MPP7, MPZL2, MREG, MRPL19, MRPS11, MRPS2, MSI1,
MSRA, MSRB1, MT4, MTHFR, MTUS1, MTUS2, MUC2, MX1, MX2, MYBPC1, MYCN, MYOT, MYT1L, N4BP2L1, NAAA, NACC1, NAT8, NAT8B, NAV3, NCK2, NCOA1, NCOA4, NDN, NDRG1, NDST4,
NDUFC2, NDUFC2-KCTD14, NEDD9, NEFH, NEFL, NELL2, NETO1, NEU2, NEURL3, NEUROD2, NFE2L2, NFE2L3, NFIB, NIPAL1, NKX2-6, NMT2, NOSTRIN, NOTCH1, NOXO1, NPEPPS, NPTX1, NPY1R, NR1D1, NR1H3, NR2E3,
NR3C1, NR4A1, NR5A2, NR6A1, NRBF2, NRBP2, NRG4, NRIP1, NRTN, NSD1, NTN1, NTRK2, NUDT12, NUDT13, NUDT18, NUDT4, NUDT7, NUDT9, NUS1, NUTM1, OAZ3, OBSCN, OCSTAMP, ODF2, OGFOD3,
OPHN1, OPLAH, OPRM1, ORM1, ORM2, OSBPL11, OSGEPL1, OSGIN1, OSMR, OTOR, OTUD1, OXCT1, P2RX2, PAG1, PAK3, PALD1, PANK3, PAPSS2, PAQR4, PAQR8, PAQR9, PARD3B, PARM1, PARP16, PAX9,
PCCA, PCCB, PCDH11X, PCDH11Y, PCSK4, PCYT1A, PDE1B, PDE3B, PDE6B, PDE6H, PDHA2, PDHB, PDILT, PDK2, PDK4, PDP2, PECAM1, PECR, PELI2, PER2, PEX11A, PEX13, PEX16, PEX3, PFKFB2,
PFKFB3, PFKP, PHKG1, PIGA, PIGL, PIGN, PIK3CD, PIK3R5, PIKFYVE, PIM3, PITHD1, PITPNM1, PITX2, PKDCC, PKP2, PLA2G12A, PLA2G1B, PLA2G2E, PLBD1, PLCE1, PLCH1, PLCL2, PLD1, PLEKHA1, PLEKHA7,
PLEKHF1, PLEKHF2, PLIN4, PLIN5, PLK3, PLOD1, PLP2, PLVAP, PMM1, PNLIP, PNMA2, PNMT, PNPLA2, PNPLA3, POLD1, POLN, PON3, POPDC3, PORCN, POU2F1, POU3F2, PPA1, PPARA, PPARG, PPARGC1A,
PPARGC1B, PPFIBP1, PPM1D, PPM1H, PPP1R13L, PPP1R15B, PPP1R16B, PPP1R3G, PPP2R2B, PPP2R5A, PPT1, PRELID2, PREX1, PRF1, PRG4, PRKAB2, PRKAR2B, PRKCE, PRLR, PROCA1, PROX2, PRPH, PRR15, PRRG3, PRRT1,
PRSS58, PRTN3, PSD2, PSMA1, PTAR1, PTGDS, PTPN13, PTPN4, PTPRCAP, PTPRU, PTX3, PVR, PXMP4, PYCARD, PYGL, PYROXD2, QDPR, QPRT, QRFPR, RAB15, RAB20, RAB33A, RAB3D, RABEP1, RAC2,
RALGAPA2, RAP1GAP, RAP1GAP2, RAPGEF6, RAPH1, RARRES1, RASA3, RASAL3, RASGEF1B, RASL11B, RASSF2, RASSF4, RB1, RBFOX3, RBMS2, RBP4, RCAN1, RDH5, RDM1, REEP6, RESP18, RETN, RETSAT, RGCC, RGL1,
RGS16, RGS17, RHOB, RHOF, RHOH, RICTOR, RMDN1, RNASE1, RNF125, RNF13, RNF144B, RNF19B, RNF32, ROPN1L, RORA, RORC, RPP40, RPS3, RPS6KA5, RRAGD, RRAS2, RREB1, RSBN1, RSPO3, RTN4RL2,
RWDD2A, RYR3, S100A1, S100A5, S100B, SAMHD1, SAR1A, SBSN, SCARA3, SCARA5, SCARB1, SCARB2, SCEL, SCG2, SCN7A, SCP2, SCYL2, SDCBP2, SDK2, SDR42E1, SEH1L, SELENBP1, SEMA3G, SEMA4A, SEMA4F,
SEMA6D, SERPINE1, SERPING1, SERPINI1, SETD4, SFRP5, SFT2D2, SGCB, SGCG, SGMS1, SGMS2, SH2B2, SH3TC1, SHB, SIAH2, SIGMAR1, SIK2, SIL1, SIM2, SIX1, SLAMF6, SLC10A6, SLC11A2, SLC12A7, SLC16A1,
SLC16A10, SLC16A2, SLC16A5, SLC19A2, SLC1A5, SLC20A1, SLC22A23, SLC25A10, SLC25A23, SLC25A25, SLC25A33, SLC25A42, SLC25A51, SLC25A52, SLC27A1, SLC29A1, SLC2A1, SLC2A4, SLC30A1, SLC35D4, SLC36A2, SLC43A2, SLC44A3, SLC45A3, SLC52A3,
SLC5A3, SLC5A6, SLC6A11, SLC6A5, SLC7A2, SLC7A4, SLC7A5, SLC7A6OS, SLC7A8, SLC9A6, SLCO4C1, SLFN5, SLIT1, SMAP1, SMG8, SMG9, SMIM19, SMPDL3A, SMTNL2, SMYD4, SNRK, SNTA1, SOCS2, SOCS4, SOCS7,
SORBS1, SORCS3, SORT1, SOWAHB, SOWAHC, SOX1, SOX11, SOX18, SOX30, SPACA7, SPARCL1, SPEM1, SPINT2, SPIRE1, SPON1, SPSB1, SPTLC3, SRPK3, SSBP1, SSH2, SSR1, SSTR1, SSTR3, SSX2IP, ST3GAL6,
STAP2, STAR, STARD5, STAT5A, STBD1, STEAP4, STK3, STK31, STOX2, STRADB, STX8, STXBP5, STXBP6, SUCNR1, SULT1A1, SULT1A2, SULT1A3, SULT1A4, SYCP3, SYDE2, SYN2, SYNDIG1L, SYNM, SYPL2, SYT12,
TAB3, TAF7, TANK, TAPT1, TATDN2, TBC1D15, TBC1D30, TBC1D4, TCF25, TCP11L2, TDRKH, TEAD4, TEC, TELO2, TENM4, TEX2, TFF2, TFPI2, TFRC, TG, TGFB2, TGFBR1, TGIF1, TGM2, THBS4,
THPO, THRSP, TIGD2, TIMP4, TIPARP, TLCD1, TMCC3, TMCO4, TMEM106A, TMEM107, TMEM119, TMEM120A, TMEM120B, TMEM123, TMEM135, TMEM140, TMEM151A, TMEM182, TMEM202, TMEM25, TMEM38B, TMEM63C, TMEM71, TMEM97, TMIE,
TMIGD1, TMOD1, TMPRSS2, TMT1B, TNFRSF1A, TNFRSF1B, TNS1, TOB1, TOB2, TOMT, TOP3A, TPSAB1, TPSB2, TREML2, TRIB1, TRIM2, TRIM29, TRIM62, TRPC1, TRPV2, TSC22D3, TSHB, TSPAN10, TSPAN12, TSPAN15,
TST, TTLL10, TTPA, TXLNG, TXNIP, TXNRD2, TYMS, TYR, TYSND1, UBD, UBE2T, UCP1, UGP2, UMOD, UNC5C, UNG, UPK2, UQCR10, USH2A, USP38, VAPA, VASH1, VAV1, VLDLR, VPREB3,
VSIG8, VSTM5, VTN, VWA3A, VWA8, WASL, WDR13, WDR38, WDR5, WHAMM, WNK4, WRN, XIAP, XPA, XRCC3, ZBTB16, ZBTB33, ZBTB46, ZDHHC1, ZFAND2A, ZFAT, ZFHX3, ZFPM1, ZMAT1, ZMYM3,
ZNRF2, ZPBP

Set: Brown character (1477)
